regulation of neurogenesis
Macaca mulatta, Gene Ontology annotations

Any process that modulates the frequency, rate or extent of neurogenesis, the generation of cells in the nervous system.

Identifier: GO:0050767
Parent terms: is a regulation of nervous system development; is a regulation of cell development
Regulates: regulates neurogenesis
Child terms with annotated genes: regulation of gliogenesis (34); negative regulation of neurogenesis (44); positive regulation of neurogenesis (90)
Aspect: biological process
Evidence codes: IBA biological aspect of ancestor; IEA electronic annotation; ISS sequence or structural similarity

Genes annotated directly (1):
- HMGB2 (high mobility group box 2): involved in, IEA; ISS

Genes annotated directly: involved in, IBA (14):
- ASCL1 (achaete-scute family bHLH transcription factor 1)
- ASCL2 (achaete-scute family bHLH transcription factor 2)
- BHLHE40 (basic helix-loop-helix family member e40)
- BHLHE41 (basic helix-loop-helix family member e41)
- HELT (helt bHLH transcription factor)
- HES1 (hes family bHLH transcription factor 1)
- HES2 (hes family bHLH transcription factor 2)
- HES3 (hes family bHLH transcription factor 3)
- HES5 (hes family bHLH transcription factor 5)
- HES6 (hes family bHLH transcription factor 6)
- HES7 (hes family bHLH transcription factor 7)
- HEY1 (hes related family bHLH transcription factor with YRPW motif 1)
- HEY2 (hes related family bHLH transcription factor with YRPW motif 2)
- HEYL (hes related family bHLH transcription factor with YRPW motif like)

Genes annotated directly: involved in, IEA (10):
ANXA2, FEZF1, FEZF2, FXR1, HLTF, NOS1, PRUNE1, SLIT2, WNT3, YTHDF2

Further genes annotated to more specific terms (127):
ANKRD27, APPL2, ARHGEF2, ATOH1, B2M, BDNF, BIN1, BMPR2, CAPRIN1, CAPRIN2, CCL11, CDH2, CHODL, CNTFR, CTNNB1, CUL7, CUX2, CX3CR1, DAAM2, DBN1, DCT, DIP2B, DISC1, DPYSL5, DSCAM,
EFNB3, EGR2, EPHA7, F2, FBXW8, FMR1, FXR2, FZD3, GDPD2, GOLGA4, GORASP1, GPER1, GPRASP3, HOOK3, IFNG, IGDCC4, IL1B, IL6, ISLR, ISLR2, JUP, KDM1A, KHDC3L, LDLR, LHX2,
LRP2, LRP4, MAP2, MAP3K13, MAP6, MDK, MEGF8, METRN, MME, MT3, NEURL1, NF2, NOG, NOTCH1, NR1D1, NUMB, NUMBL, OBSL1, OPRM1, PAFAH1B1, PCM1, PLAG1, PLXNB1, PLXNB2, PLXNC1,
PLXND1, POU4F2, PRKCH, PRKCI, PRTG, PTN, PTPRS, QKI, RAB21, RAPGEF2, RASSF10, RELN, ROBO1, ROBO2, ROBO3, RTN4, RTN4R, SEMA3G, SEMA4D, SEMA7A, SERPINE2, SERPINF1, SHANK3, SHOX2, SMARCD3,
SORL1, SOX10, SOX11, SOX8, SPEN, SS18L1, TENM4, TGFB1, TGM2, THY1, TLR9, TMEM98, TNF, TNFRSF1B, TREM2, TRIM32, TRPV2, ULK1, ULK2, VEGFA, VIM, WNT2, WNT3A, WNT7A, ZFYVE27,
ZNF335, ZNF365
